Organism: Homo sapiens
Source: miEAA, NPInter mature

microRNAs (12):
hsa-miR-3064-3p hsa-miR-760 hsa-miR-3139 hsa-miR-346 hsa-miR-326 hsa-miR-136-3p hsa-miR-6504-3p hsa-miR-330-3p hsa-miR-431-5p hsa-miR-149-3p hsa-miR-328-3p hsa-miR-129-5p

microRNA set: TPTE2P5
